microRNA set: FOXO-mediated transcription of cell cycle genes
Species: Homo sapiens
Database: miEAA, miRPathDB Reactome mature

microRNAs (54):
- hsa-let-7a-3p
- hsa-let-7b-3p
- hsa-let-7f-1-3p
- hsa-let-7f-2-3p
- hsa-miR-107
- hsa-miR-1185-1-3p
- hsa-miR-1185-2-3p
- hsa-miR-125a-5p
- hsa-miR-1260b
- hsa-miR-130a-3p
- hsa-miR-135a-5p
- hsa-miR-135b-5p
- hsa-miR-145-5p
- hsa-miR-146a-5p
- hsa-miR-148a-3p
- hsa-miR-152-3p
- hsa-miR-15a-5p
- hsa-miR-15b-5p
- hsa-miR-182-5p
- hsa-miR-18a-5p
- hsa-miR-194-5p
- hsa-miR-199a-5p
- hsa-miR-200a-3p
- hsa-miR-200b-3p
- hsa-miR-200c-3p
- hsa-miR-203a-3p
- hsa-miR-203a-5p
- hsa-miR-206
- hsa-miR-212-3p
- hsa-miR-22-3p
- hsa-miR-223-3p
- hsa-miR-323a-3p
- hsa-miR-34a-5p
- hsa-miR-34c-5p
- hsa-miR-3616-3p
- hsa-miR-370-3p
- hsa-miR-4282
- hsa-miR-4295
- hsa-miR-449a
- hsa-miR-4504
- hsa-miR-452-5p
- hsa-miR-4700-3p
- hsa-miR-499a-5p
- hsa-miR-503-5p
- hsa-miR-515-3p
- hsa-miR-519e-3p
- hsa-miR-5701
- hsa-miR-590-5p
- hsa-miR-6072
- hsa-miR-654-3p
- hsa-miR-6891-3p
- hsa-miR-708-5p
- hsa-miR-96-5p
- hsa-miR-98-3p
